Organism: Homo sapiens
Source: Enrichr library BioPlex 2017
Set type: proteins that physically interact with the named protein or belong to its complex
Resource: http://bioplex.hms.harvard.edu/

Genes (86):
AGAP3, ALX3, ANGPTL7, AP2M1, ARIH1, CDX1, CLEC3A, CREG1, CUL3, CYP2S1, DCAF13, DOK4, EDA, ERC1, FBXL17, FOSL2, GTSE1, H2AC21, HLX, JPH4, KBTBD6, KBTBD8, KIF2A, KLHL29, L3MBTL2,
LLGL1, LLGL2, LMO2, LTBP1, MAP7, MARCKSL1, MDK, METTL15, MRM2, MRPL27, MRPL34, MRPL57, MRPS24, MRPS26, MRPS9, MTERF4, NSUN4, NUMB, NUMBL, PARD6B, PCMT1, PER1, PES1, PHLDB3, PI4KB,
PIP5K1A, PLEKHO1, POLR1E, POP7, PPP1R21, PRKCI, RBFA, RGS2, RPS19BP1, SARNP, SNX33, SPTY2D1, SULF2, SURF2, TBC1D23, TEFM, TJP1, TJP2, TMEM160, TNIK, TPP2, TRIP12, TSPYL6, TSR1, TULP3,
TXNIP, UBE2M, WDR44, ZBTB21, ZC3H11A, ZFP41, ZNF3, ZNF414, ZNF574, ZNF598, ZNF669

Gene set: KBTBD7
